Organism: Homo sapiens
Source: Harmonizome dataset GeneRIF Biological Term Annotations
Set type: biological term
Association: gene-biological term associations from literature-supported statements describing functions of genes
Measurement: association by literature curation

Genes (249):
ABCB1, ABCC1, ABO, ACE, ACVR1, ADAMTS13, ADIPOQ, ADRA2B, ADRB2, AFP, AIRE, AKT1, ALOX12B, ALOXE3, AMELX, APC, APOA1, APOA5, APOBEC1, APOC3, APOE, APP, AQP5, AR, ARMS2,
ASS1, ATM, ATXN1, AZF1, B2M, BAX, BBS1, BCL11A, BCL2, BMP4, BMPR2, BNIP3, BPI, BRAF, BRCA1, C4A, CACNA1A, CALCA, CASQ2, CCL2, CCL5, CD163, CD36, CD68, CDK4,
CDKN1A, CDKN2A, CENPF, CFTR, CHEK2, CLCN3, CLCN5, COL1A1, COL1A2, COL4A3, COL4A4, CRHR1, CRP, CTSC, CXCL10, CYP19A1, DAOA, DDIT3, DPY19L2, DRD1, DRD2, DRD4, DSG3, DUX4L1, EDN1,
EDNRB, EGFR, ELAC2, ENPP2, ERBB2, ESPL1, F11, F3, F5, F8, FCN2, FH, FOXE1, FST, FTO, FUS, GATA4, GGT1, GJB1, GJB2, GPC3, GRIN2B, GRN, GSK3B, GUCY2D,
H2AX, HBB, HBD, HBEGF, HGF, HLA-B, HLA-DQA1, HLA-DRB1, HPN, HPRT1, HRAS, HTR1A, IFIH1, IFNG, IFNL3, IGF2, IGFBP3, IKZF2, IL12B, IL13, IL18, IL1B, IL1RN, IL2, IL23A,
IL23R, INS, IRS1, ITGB3, KCNB1, KCNJ2, KCNK10, KCNK16, KCNK18, KCNK2, KCNK3, KDR, KLF10, KRAS, KRT9, LCT, LDHA, LIPC, LMO2, LRRK2, LTBP1, MAPT, MCHR1, MDM2, MED12,
MEFV, MICA, MICB, MIR143, MIR24-2, MMP14, MMP2, MMP9, MNX1, MST1R, MT-ND4, MT-ND6, MTHFR, MUTYH, MYH10, MYH7, NAT2, NLRP3, NOD2, NOTCH3, NPC1, NPSR1, NRAS, NRG1, NTF3,
OCRL, ODR4, OPA1, OTC, PARK7, PDCD1, PDGFRB, PLPP3, PNKP, POU4F3, PPARG, PPARGC1A, PRKCB, PRKN, PRNP, PRRT2, PSMA4, PTEN, PTN, PTPN22, RASAL1, RETN, RNASE3, RPGR, RXRG,
RYR2, SCG5, SCN1A, SCN5A, SERPINC1, SHBG, SHH, SLC24A5, SLC25A13, SLC26A3, SLC6A3, SLC6A4, SMAD7, SNCA, SNCG, SNX12, SOD1, SORCS1, SOX2, SPINK1, SRY, STAT5B, STIL, TAL1, TBX2,
TERT, TFAM, TGFB1, TGFBR2, TGM5, TLR1, TLR10, TLR4, TLR6, TLR9, TLX1, TNF, TNFRSF18, TNFSF13B, TNFSF15, TOMM40, TP53, TPO, TRIM31, UGT1A4, USH2A, VCP, WWC1, YARS2

Gene set: background
